Organism: Sus scrofa
Source: Gene Ontology annotations
Aspect: biological process
Evidence codes: IEA electronic annotation

Genes annotated directly (2):
- KIF9 (kinesin family member 9): involved in, IEA
- HCK (HCK proto-oncogene, Src family tyrosine kinase): involved in, IEA

Further genes annotated to more specific terms (4):
- CSF2 (colony stimulating factor 2)
- IL5 (interleukin 5)
- RHOA (ras homolog family member A)
- TNF (tumor necrosis factor)

GO term: regulation of podosome assembly
Any process that modulates the frequency, rate or extent of podosome assembly.
Identifier: GO:0071801
Parent terms: is a regulation of protein-containing complex assembly; is a regulation of plasma membrane bounded cell projection assembly
Regulates: regulates podosome assembly
Child terms with annotated genes: positive regulation of podosome assembly (4)
